Organism: Homo sapiens
Source: Harmonizome dataset GO Biological Process Annotations 2025
Set type: biological process
Association: gene-biological process associations from curated gene annotations
Measurement: association by literature curation

Genes (26):
BMP4, BMPR1A, CACNA1G, GATA4, GATA6, GJA1, GJA5, GJB6, HCN4, HEY1, HEY2, MAML1, MSX1, MSX2, NKX2-5, NOTCH2, NPPA, NPPB, SCN5A, SHOX2, SLC25A37, SMAD1, SMAD4, SMAD5, TBX18,
TBX5

Gene list: cardiac conduction system development
The process whose specific outcome is the progression of the cardiac conduction system over time, from its formation to the mature structure. The cardiac conduction system consists of specialized cardiomyocytes that regulate the frequency of heart beat. (Gene Ontology, GO_0003161)
Link: http://amigo.geneontology.org/amigo/term/GO:0003161
